Organism: Mus musculus
Source: miEAA, miRWalk GO mature

microRNAs (25):
mmu-miR-206-3p, mmu-miR-363-3p, mmu-miR-17-5p, mmu-miR-1a-3p, mmu-miR-223-3p, mmu-miR-124-3p, mmu-miR-34b-5p, mmu-miR-471-5p, mmu-miR-137-3p, mmu-miR-92a-3p, mmu-miR-203-3p, mmu-miR-122-5p, mmu-miR-24-3p, mmu-miR-340-5p, mmu-miR-200a-3p, mmu-miR-128-3p, mmu-miR-15a-5p, mmu-miR-103-3p, mmu-miR-9-5p, mmu-miR-541-5p, mmu-miR-149-5p, mmu-miR-758-3p, mmu-miR-30e-5p, mmu-miR-301b-3p, mmu-miR-362-5p

microRNA set: GO0048485 sympathetic nervous system development
